response to hepatocyte growth factor
Homo sapiens, Harmonizome dataset GO Biological Process Annotations 2023

Any process that results in a change in state or activity of a cell or an organism (in terms of movement, secretion, enzyme production, gene expression, etc.) as a result of a hepatocyte growth factor stimulus. (Gene Ontology, GO_0035728)

Link: http://amigo.geneontology.org/amigo/term/GO_0035728
Set type: biological process
Association: gene-biological process associations from curated gene annotations
Measurement: association by literature curation

Genes (7):
APPL1, APLP2, NELL1, BCAR1, LGMN, HGF, CRIPTO
